# hereditary sensory and autonomic neuropathy type 1C

Organism: Rattus norvegicus
Source: Rat Genome Database disease ontology annotations
Evidence codes: ISO sequence orthology

A hereditary sensory and autonomic neuropathy type 1 that has material basis in heterozygous mutation in the SPTLC2 gene on chromosome 14q24.

Genes annotated directly (1):
- Sptlc2 (serine palmitoyltransferase, long chain base subunit 2): ISO from OMIM; ISO from ClinVar PMID:16199547

Identifier: DOID:0070157
Synonyms: hereditary sensory and autonomic neuropathy, type IC; hereditary sensory and autonomic neuropathy, type IC, severe; hereditary sensory neuropathy type 1C; hereditary sensory neuropathy, type IC; HSAN1C; HSAN IC
Parent terms: is a hereditary sensory and autonomic neuropathy type 1
